hsa-miR-4525
Homo sapiens, DIANA-TarBase v9

Targets supported by HITS-CLIP (1386):
DST, HIF1AN, KIF11, HIVEP2, ENSG00000250644, MTCH2, ENSG00000282278, ACSL6, UBE2H, SEL1L, TMEM214, MFSD6, ZBED3, ZMYM6, HNRNPH3, FEZ1, PPT1, WASF2, RAB3A, LNPK, PTPRT, PTGR3, HECTD4, COL5A2, RGP1,
POLR2B, CHTF8, PLA2R1, SLC43A3, HMGB1, NUMB, PSMD6, SAP130, LRRC3B, DHX15, BACC1, FEN1, ASAH1, KIF5B, URB1, HOMEZ, SUMO1, SCN2A, WWOX, PTPRE, HIPK2, TESK1, LANCL3, MBIP, CELSR2,
TRAM1, SERPINB9, TTC27, EIF4E2, KCNH1, FAM124A, PTPDC1, SOS1, SMG5, SHISA9, ATP11A, EPHA4, LRIG1, KLHL22, FASN, CAMK2A, CAP2, ACTR3, CAND2, PABPC1L2B, BTBD3, PTBP1, YARS1, DAAM2, UBE2G2,
ALG1, COL1A2, NTM, TLE4, BDH1, PSEN1, ZMPSTE24, INO80D, BRD3, KIAA1549, NAV1, TSG101, CELF1, PRRG1, KIF1A, MT-ND4, DIP2C, RASA2, E2F3, HERC1, CEMIP2, SCAF8, CACNA2D2, DNAJC6, RERE,
CCAR1, PPM1E, SMG7, CUL1, TACC2, KLHL12, PRR12, PTPN23, WNK1, GABRA1, REV3L, CPD, DCBLD2, CX3CL1, PITPNM3, DLG1, HSP90AB1, ECI2, CHD9, KLHL4, ABL2, CLIC1, DNAJC15, UBE3B, ANK2,
STMN2, DNAJA3, AP2B1, FSD1, INTS1, ATP2A2, WTAP, PAFAH1B1, NR6A1, ZBTB34, RNF123, TSC1, LRRC4, SEMA6D, MCM6, NUP188, DTX4, PTPRR, LAT2, POGZ, STXBP5, ANKRD34C, ENSG00000288711, HK1, DIABLO,
TMEM266, NOL8, S1PR2, PURB, CCNK, DLGAP1, GLS2, SLC6A11, PTDSS1, THRAP3, PYCR2, ARID5B, MGRN1, KLF12, RAPGEF1, NHLRC3, PLXNB2, FNDC9, PHLPP2, MAGEE1, YLPM1, KCNQ3, B3GAT1, ENSG00000257411, GPR137C,
B4GALT4, UBXN1, TOB1, MAN2C1, TMEM160, SLMAP, PRMT5, TMEM240, RAD23A, SYNE2, MIEN1, PGBD1, TSPAN15, ENSG00000285505, ENSG00000283189, DGCR2, YEATS2, TRIM33, OTUD6B, SMIM30, ESRRG, URM1, SNX7, TNK2, KCTD17,
LSG1, DDX46, TMC7, PABPC1, CNOT1, MED14, SYNCRIP, KCNMB4, STAC2, HSD17B8, CASKIN1, VAMP1, ENSG00000281348, ADGRL1, GALNT17, COX10, ATXN2L, ITPR1, EXOC4, RASSF4, ISG20L2, UBR4, CNTN5, HUWE1, RHPN1,
VGF, CCDC6, VCPIP1, INPP4A, MBTPS1, RIMS3, RPUSD4, DMD, ALOX5AP, KSR2, FRYL, RNF10, FRMD5, CSDC2, EXTL3, MED13L, MON2, ZDBF2, SORBS1, RAPGEF5, UNKL, ARHGAP33, CAMK2G, ENSG00000285218, GNG4,
PEG10, RRAGD, SORT1, DZIP1, EZH1, ITGB4, TMEFF2, C22orf39, UBAP2L, PLEC, RAPGEF2, PLCB4, DPP10, RYBP, CYTH2, CLIP3, SS18, DACH1, USP8, ZNF503, GATAD2B, SORBS2, GUCY1B1, EFNB2, ACHE,
CP, KLHL24, PCDH8, CYRIB, SEPTIN3, CSGALNACT1, COPG1, CLCN7, APC, LINGO2, SPAG9, ELK1, CYBB, CHD4, WNK2, NHS, FGF13, MAU2, RLIG1, RBFOX3, RALGAPB, CRACD, GIT2, TAOK3, GEMIN6,
DNAJB5, ZYX, GABBR2, FAIM2, CFAP97, ENSG00000285791, BIRC6, SLC12A2, CAMTA1, RBM12, STT3A, SETDB1, ENSG00000284461, TCERG1, GRIN2A, ATG2B, S1PR3, ETNK2, TPI1, ELP3, POFUT3, NADSYN1, KIDINS220, SENP5, COX5B,
FGF1, AFG3L2, ALG9, CRTC1, NCOR2, C1QL2, RCAN1, ABCC5, FRMD3, PKIA, CIAO1, ENSG00000285827, DNASE1L1, BAZ2A, SIPA1L2, KCTD12, PET117, ENSG00000258830, EP300, SCN8A, XPO5, SNX12, RAB11FIP4, C14orf132, ZCCHC9,
ROBO1, OSCP1, MAPK9, VPS13C, TARS3, FNDC3B, EXT2, EEF1D, DYNC1LI1, GDI1, MAP2, PTPRG, GRIA4, FAM120C, SUSD4, MAZ, GNAQ, SNTB2, PRKAR1B, TTC39C, SECISBP2L, CAPRIN1, TLE5, NFIC, AAK1,
UQCRC1, KCNC1, ATP6V1D, ETNK1, REEP3, PROX1, NUP214, RTP5, TOM1L2, TTLL12, PI4KA, DYNC1H1, FLCN, SMAD5, RAB3GAP2, DBN1, PRICKLE2, FOSL2, ARHGAP1, SRD5A1, RANBP2, SDSL, POLR3A, WDR6, CDC27,
OPRL1, ATP6V1A, PTK2B, LGI1, GAREM1, DENND6B, ZNF536, USP22, PCDH20, SCAMP5, PALMD, THRA, CDK9, EIF2AK1, RAB5A, TEX2, HS6ST2, NFATC3, DIP2A, CREG1, LRRN3, EVI5, SLAIN2, CUTA, USP9X,
GTF3C1, PAK3, PRRC2C, PNPLA6, STRADA, RASGRF2, MYADM, ATAT1, DMXL2, SEMA6B, NUAK1, H1-0, ENSG00000258674, TSLIG3B, NCOR1, DMTN, IMMT, SLC25A38, TMEM87A, FOXJ2, DYNC1LI2, DDX17, HCN1, SETMAR, CMIP,
FGFR1, RSAD1, GLB1, FAM161B, LRP6, MYCBP2, GIT1, BAG6, PYGO2, UBE2W, ELOVL5, CNKSR2, R3HDM1, NCOA6, GABBR1, SERPING1, MRTFB, SLC1A4, NISCH, TRIP12, SAR1A, EPRS1, RTL8C, TTLL4, DDB1,
SRFBP1, CLEC16A, MAP2K4, PC, VPS8, CAMK2B, RUVBL1, PALM2AKAP2, ST20-MTHFS, SIKE1, LRRC4B, PCDHGB5, OPCML, WBP2, CDIP1, ADCYAP1R1, SH3GLB2, EPAS1, CSTF2T, ARNT, ATP5F1B, EFEMP1, MSH6, POLR3H, LRP1,
BRD1, GOLM1, VPS13A, SLC26A2, USP11, NDRG4, UGP2, SLITRK2, PCSK1, UHMK1, ASAP1, ARIH2, OCRL, SNX33, USP54, CAPRIN2, SLC30A9, USF3, RNF169, CAMTA2, PRRT2, UNC5B, JUNB, GUCY1A2, GRB2,
ENSG00000285868, SNTG1, LARP6, NECAP1, RTN4RL2, IDS, PLPPR4, RASGRF1, ENSG00000268614, CALM1, SLC24A2, SCAI, XPO7, IDH3B, HPS1, CENPC, MRPL10, ACO2, IGLON5, RXRB, BRSK2, ELOVL7, ENSG00000285238, NAMPT, SEMA4C,
CORO1C, GAS7, CBL, ZNF609, NFE2L2, EIF4ENIF1, TGS1, ACTN4, TNR, RALGAPA2, AFF4, CDC34, NEGR1, PMPCA, NPC1, GRINA, MSMO1, DOCK5, SYT11, MKLN1, ATP6V1B2, HEXIM1, HELQ, KCTD15, USP2,
NDUFAF3, WBP11, ACTN2, PPDPF, PALS2, INPP5D, EXOSC10, DZIP3, GAB2, SLCO4A1, MCF2L2, SLC30A6, FRMD4A, G6PD, BTF3L4, BRINP1, NRP2, ENSG00000241489, PPM1H, TBL1XR1, GPR180, CSNK1G1, SLC25A11, TFG, CD53,
SEMA4G, HTR1B, MEX3A, CNPPD1, WDR89, ELMO1, NCOA1, AGO4, YTHDF2, ENSG00000264187, SMARCC2, PGM2L1, PHLPP1, LRRC40, AAGAB, ATG4C, THBS1, FEM1B, UBTD2, ENSG00000277971, UNC80, LRRTM4, FURIN, RGS6, NRG3,
TTC12, SLC12A4, SV2A, SLC16A4, NDRG2, TJP1, SELENOO, KIF21B, PACSIN2, PHF14, SRRM2, FBXO41, RAC3, DCAF6, SPTLC2, MICOS13, RASAL2, SMARCA4, KCND2, PLCB1, SLC4A3, TBR1, ZCRB1, TRPM2, GJA5,
EGR1, SRGAP3, GPATCH2, FAM171A2, HDLBP, CDK5R2, ORMDL1, DYNLL2, SREBF2, SMYD5, ADNP, SLIT3, ZNFX1, GAA, CLCN6, MAPK8IP3, UPF1, FAM131A, CCDC158, NTRK3, FAT1, ARHGAP6, DNAJB14, ATP2B2, CHSY3,
TM4SF1, SSR2, MIMS2, FLRT1, TMEM127, SMDT1, KAT14, SDF4, CSPP1, CELF4, RFTN1, RHOBTB2, GPATCH2L, TAF1C, COQ5, CACHD1, COG7, CENPX, RPN2, PKNOX1, KCNA1, EIPR1, TENM2, GRM1, ERC2,
MACF1, TRIM24, RBFOX1, DNAJB1, GPT2, MARK1, CNTNAP2, SUGT1, GRK3, SMPD4, UBE2E2, MTMR10, UBE2Q1, TMEM150A, AMER2, ADCY2, KCND3, CNTN1, TAC3, TDRD3, TNKS, BHLHE22, ZNF608, NR1D1, GIGYF2,
GABRB2, CCNT2, SYN1, EIF5, NARF, PIH1D1, SCIN, RPL31, CHD8, KIAA0930, PPP1R9B, N4BP2L1, SEMA5A, XRCC6, TMEM179B, ZFP91, DHX30, COBL, PDE12, ELL2, GNAO1, ENSG00000273734, SLC6A1, MIDEAS, SLC44A1,
NIPBL, GABPB1, UBAP1, QSER1, SPRED2, PRXL2A, SAMD4B, GPR146, HSPA9, KCNC3, NAV2, CHRM1, PIK3CA, LAMC1, NUDT11, HSPA1A, NICN1, LTA4H, TACC1, CASC3, MICAL3, CEP295, SHANK2, PTPN9, OXCT1,
TAOK1, NUP43, TTBK2, SCARA3, ZC3H7A, ENSG00000268533, VPS33B, MT-CYB, MPP2, SLITRK3, SEC24A, FLNB, PAPOLG, REEP1, MARCHF6, PPP1R16B, CAB39, ARHGAP21, TXNDC11, MED25, ZFP36L1, COLGALT2, CABIN1, PODN, ZCCHC3,
ORC5, RBBP4, CDH20, HIRA, EPHA6, UBE3A, ERBIN, ZFP37, CAND1, ANKIB1, NR2C2, CAPN15, ALDH3A2, LGALS3, MTMR9, RTL5, PCCB, AP3D1, ATOH8, PSME3IP1, AOC3, AFF2, VPS13D, EIF4E, YJEFN3,
GPR155, UBN2, COPS2, ENSG00000290315, EEF2, ELOA, SLC39A3, HP1BP3, SLC22A17, BTG3, FN1, PPP2CB, NFE2L1, SUGP2, RSPRY1, BSN, FOXK1, ZNF703, UNC5C, DAG1, VSTM2A, GRIN2B, VPS35, FLRT2, PLXNB1,
KBTBD4, TMEM132A, SPECC1, IGSF21, PHB2, LNPEP, CHL1, EMC4, KMT2A, LRRC7, PAQR8, PCDH17, ENSG00000263620, MAST3, CDIPT, USP9Y, SPACA9, ARHGAP35, PACRG, DCUN1D3, GNG3, LRRTM2, UBALD1, PUM1, ASCC3,
KIAA1671, XRCC5, PRKDC, ACTR8, EPHX1, GPATCH8, SPRY4, ZFHX3, PBX2, ATF2, KAT8, MDH2, NPRL3, ZEB2, GBF1, ATF6B, NR3C2, ITSN1, ENSG00000256861, ZNF121, PREPL, GGT5, SIPA1L1, NSD3, COPA,
TIMP2, RAP1A, DICER1, MYO5A, NDFIP1, COL4A1, C3, CHRM3, MTHFS, ELN, COPS8, PDE1B, PDE8A, FMN2, ENSG00000125695, UBIAD1, OAZ1, DPYSL2, RNF145, NT5E, DHX9, PKNOX2, PDCD10, NCAM1, ENSG00000250424,
BCL7B, SULF2, USP38, OTUD5, ZBTB33, MAP2K1, DCAF5, INSIG1, MFF, ENSG00000289758, ACVR1C, CPNE5, PPP6C, LPCAT1, C5orf15, CAP1, LOC128125816, GRN, MAP3K10, ACIN1, MRPS23, ARNT2, ANLN, LAMP5, SPHKAP,
ABHD2, IP6K1, SCN2B, GALNT15, RIMS1, ENSG00000258529, VPS18, MAN1C1, EFR3A, ZRANB2, ENSG00000271741, KLHL42, DPF2, ZNF667, MAP1B, SIX5, ADAR, MYO1D, PCDH19, LPGAT1, PPFIA2, BLTP1, SNRPN, NCKIPSD, SELENOK,
AGAP1, TADA3, KCNN3, FIP1L1, ILF3, GOLGA3, SCAF4, VWF, AHNAK2, CADM3, PFKFB2, SLC38A1, PTPMT1, AQP4, SUPT16H, RNF157, NOL4, LRRC8B, NCDN, DERPC, SIDT2, SIPA1L3, ANKRD12, CWF19L2, DAGLA,
SALL2, TMEM101, PGAP1, ZNF461, MYBL1, PPIG, SLIT1, NALCN, SH3KBP1, TLE3, RASGEF1C, SSH2, APC2, ARL8A, CTNND2, MEF2A, IPO7, CIT, NALF1, NFYA, SLC17A5, VAMP2, ZMIZ1, TBCB, SNPH,
SARS1, MVP, TENT2, UBE2K, KLF3, PLEKHF1, DNM1, CHGB, GREB1, VXN, KRIT1, USP10, VPS35L, BMERB1, ABCA5, FBXO38, EPG5, C3orf70, ARPC5, RBM19, SLITRK5, TMEM178B, UBTF, APBB2, KIF1B,
FMN1, FGD1, CYP51A1, ANKS1B, SAMD8, PPP1R10, ATXN7L3, ATP6V0A1, TNXB, TLR4, ATG4A, USP31, SNU13, BRAP, TBC1D10B, DLGAP3, TPR, IGF2R, PRRC2A, KMT2D, ENSG00000266076, APCDD1, MED1, PEX5L, HR,
ZNF354A, RYR3, DDAH1, PLEKHG5, ST3GAL5, SLC25A37, CNDP2, PDZD2, CSE1L, INPP5F, MAP7, ZHX1, ENSG00000289517, NUP93, NTNG1, PRDM16, QRICH1, BTN3A2, UCHL1, LRRC4C, MTOR, LRFN5, PITRM1, NID2, SIN3A,
RFX7, AMIGO1, CLCN3, RAB30, FAF2, DLG2, HSPB1, CIC, CMAS, RPS6KA2, ASH1L, SHROOM3, EAF1, COPRS, SLC6A17, ENSG00000289027, CLCN4, FGD6, RUSC1, PLA2G4A, RNF19B, TYRO3, PLXNA2, NOTCH2, TTC17,
YIF1A, YTHDC1, RABAC1, BCL9, KMT2C, GGA3, SHC3, GSK3B, PPA1, AKAP6, SNRNP27, RPS5, HYCC2, C3AR1, TTPAL, ATL3, R3HDM2, SYNGAP1, TAP1, CDK19, SATB2, TRAPPC14, NDUFB8, FARSB, ENSG00000255835,
SOCS5, CLPX, NPAT, CAPZB, SLC17A7, MTURN, HIPK3, RAB3IP, OSBPL5, FBXO21, CASK, AMOT, MDFI, ENSG00000284946, P4HTM, ENSG00000288710, CNOT4, SH3PXD2A, CSNK1D, WIPF1, PA2G4, MCHR1, BOD1L1, ATXN1L, NEO1,
SRRM1, AXIN2, NPR3, APPBP2, MFSD2A, BAHD1, ILK, PSMD8, TSR2, ANKRD34B, MYO10, KDR, TANC1, FAM219B, LDHD, USP24, ENSG00000285953, AHDC1, FOXF1, OSBPL6, SEC61A1, DIRAS1, ARHGAP32, PPP1R12A, MLF2,
FNBP1L, PDE2A, MVK, ATP1A3, PEBP1, TTC39B, CD164, PIN1, ADGRL4, FUS, TCF12, EMC3, CRY2, ATP2B3, FKBP9, MAPK3, WWP2, RDH14, GABRB3, ERLEC1, SLC5A6, EED, GFOD1, SEC24B, RPTOR,
GAL3ST3, TMEM35A, SRSF1, RFX3, ZNF532, RNPEP, PDE8B, NUPR1, MAN2A1, NRXN3, SATB1, ZBTB9, WDR7, REPIN1, CLTC, RUSC2, CEP350, APLP1, PRDM2, SPTB, RNF141, ABCA2, TOX2, HIPK1, MSI2,
GABARAPL1, CADPS, CLIP2, SCAP, AKR1A1, ABR, CTSD, USF2, NSUN2, RPL18A, COL26A1, MOCS3, FAM163B, CDH22, ENSG00000214265, IGFBP5, CABP1, SENP7, MAN2A2, SYNE1, MEF2D, ENTPD3, ZFP91-CNTF, RPL10A, SYMPK,
KALRN, NTRK2, SERPINA1, AQP1, HEATR5B, DENND4A, SLC4A11, ENSG00000255639, PPIP5K2, ATM, HIVEP1, PIGS, CEP170, HNRNPA0, PSAP, VIPR1, TSC22D2, PIK3AP1, AIFM1, PLTP, TMEM25, RAB6A, PDK2, SMARCA2, DYRK1A,
KCNC2, PTPRN, CDKN1C, SPCS2, NRXN2, PSD3, KIT, POU2F1, CPSF7, WDR5, ENSG00000197991, ENSG00000266086, ARK2C, MAG, GAB1, PDE4D, CDH2, ETV1, KPNB1, PTPRZ1, TMBIM4, ABCG2, VAC14, SLBP, CACNA1E,
MTCH1, EPN3, CHGA, ITM2B, KIF5C, DHCR7, ANO1, KHDC4, MAOA, DPYSL4, SOCS6, DDOST, CDH18, CTSA, PDCD4, ZNF24, SIK1, SUN2, ANXA6, APBA1, ITPRID2, SPATS2L, DHX8, FREM3, SLC11A2,
PDGFRB, PGM1, SLC2A4, SH3RF1, ZDHHC11B, TANC2, PLCG1, ZNF800, ENSG00000255339, UBXN7, ENSG00000228144, SEZ6L2, FIBP, POLDIP3, GFRA2, ARHGAP26, PCNX1, CAMSAP1, MAP4K4, HNRNPL, PI4KB, STYK1, NDUFA9, NPTX1, MAST1,
STK39, WDR1, TUBB2A, ZNF385B, MAPRE2, ATXN7L1, SPEN, PURG, CCDC171, NOLC1, ZNF329
